# immunodeficiency 23

Organism: Caenorhabditis elegans
Source: Alliance of Genome Resources disease annotations
Evidence codes: IEA electronic annotation

A combined T cell and B cells immunodeficiency characterized by marked atopy and autoimmunity caused by increased T(H)2 and T(H)17 cytokine production by CD4(+) T cells, T-cell lymphopenia, reduced memory B-cell numbers, recurrent respiratory and skin infections beginning in early childhood, increased serum IgE, and variable developmental delay or intellectual impairment that has material basis in homozygous or compound heterozygous mutation in the PGM3 gene on chromosome 6q14.1.

Associated genes (1):
- pgm-3 (Phosphoacetylglucosamine mutase): implicated via orthology, IEA based on PGM3 (Hsa)

Identifier: DOID:0111953
Synonyms: CID due to PGM3 deficiency; combined immunodeficiency due to PGM3 deficiency; IMD23; Immunodeficiency-Vasculitis-Myoclonus Syndrome; immunodeficiency with hyper IgE and cognitive impairment; IVMS
Parent terms: is a autosomal recessive disease; is a combined T cell and B cell immunodeficiency
